microRNA set: THEM4
Species: Homo sapiens
Database: miEAA, miRTarBase mature

microRNAs (49):
hsa-miR-520e-3p hsa-miR-7107-5p hsa-miR-6829-3p hsa-miR-106b-5p hsa-miR-17-5p hsa-miR-520d-3p hsa-miR-526b-3p hsa-miR-6749-3p hsa-miR-4772-3p hsa-miR-5193 hsa-miR-512-3p hsa-miR-1304-3p hsa-miR-1234-3p hsa-miR-106a-5p hsa-miR-372-3p hsa-miR-520c-3p hsa-miR-6792-3p hsa-miR-6791-3p hsa-miR-20a-5p hsa-miR-24-3p hsa-miR-4731-5p hsa-miR-4796-3p hsa-miR-5089-5p hsa-miR-5009-3p hsa-miR-520a-3p
hsa-miR-4691-5p hsa-miR-302d-3p hsa-miR-4284 hsa-miR-520b-3p hsa-miR-302a-3p hsa-miR-93-5p hsa-miR-619-5p hsa-miR-3609 hsa-miR-302b-3p hsa-miR-5589-5p hsa-miR-660-3p hsa-miR-302e hsa-miR-373-3p hsa-miR-6506-5p hsa-miR-1236-3p hsa-miR-16-5p hsa-miR-548ah-5p hsa-miR-30a-5p hsa-miR-20b-5p hsa-miR-6890-3p hsa-miR-877-3p hsa-miR-519d-3p hsa-miR-8057 hsa-miR-302c-3p
